Amiodarone Action Pathway
Rattus norvegicus, PathWhiz, Enrichment Map gene sets

Identifier: PW000642
Note: members projected from human orthologs

Genes (47):
Prkar1b, Cacnb1, Prkaca, Hcn4, Kcnj2, Kcnj3, Kcnj11, Abcc8, Atp1a2, Kcnj8, Kcnd3, Sntb1, Kcnj4, Atp1b4, Chrm2, Cacna1h, Tpm2, Fxyd2, Slc8a1, Adrb1, Uqcr11, Atp1b2, Cacna1g, Snta1, Dlg1,
Prkar2a, Prkacb, Kcnq1, Mcu, Abcc9, Cacna2d2, Kcnj5, Kcnk1, Atp2a2, Slc9a1, Kcnh2, Cacna1c, Atp1a1, Kcne2, Kcne1, Atp1b1, Atp1a3, Scn5a, Atp1b3, Kcna5, Atp1a4, Prkar2b
